# HEREDITARY CANCER-PREDISPOSING SYNDROME

Organism: Homo sapiens
Source: Enrichr library ClinVar 2025
Set type: genes associated with a disease
Resource: https://www.ncbi.nlm.nih.gov/clinvar/

Genes (133):
SMARCB1, PALB2, POLD1, SMARCE1, POLE, DNAH1, CBL, RECQL4, LZTR1, ABRAXAS1, MSH3, NF2, RAD51D, SDHAF2, HOXB13, FANCE, PMS2, ANKRD26, MEN1, CEBPA, FANCA, RAD50, BRCA2, CDKN1B, PIK3CA,
SLX4, PROC, PALLD, MUTYH, MAP4K2, GREM1, POT1, PRKAR1A, KLLN, FANCF, AXIN2, RAD51C, CHEK2, SERPINA2, CDC73, THAP7, MLH3, ATM, RNF43, BRCA1, LDLR, WRAP53, MAGI1, SDHD, CDK4,
KIT, CASR, PTCH1, MPZ, TSC1, EVI2A, DCTN5, PDGFRA, CTNNA1, FANCC, WT1, SMARCA4, BMPR1A, ACD, CDKN2A, DHFR, ERCC3, FLCN, MC1R, GEN1, XRCC2, EXT2, MLDHR, EPCAM, CIAO1,
GPC3, RAD51B, KIF1B, TERT, MAP3K1, EGFR, MSH2, PKD1, RASA2, NF1, SDHC, GATA2, TP53, ALK, BARD1, ETV6, AURKAIP1, MRE11, FAM20A, RB1, VHL, MAX, FANCM, ERCC5, PTEN,
SLTM, SDHA, GALNT12, ERCC4, SAMD9, MLH1, ERCC6L2, PHOX2B, STK11, BLM, PTPN11, BIVM-ERCC5, MSH6, RET, TSC2, DICER1, HRAS, RAD21, SUFU, ARTN, TMEM127, RUNX1, NTHL1, FANCD2, SAMD9L,
SDHB, MITF, SMAD4, RECQL, FZR1, NOP10, FBXO11, BRIP1
